Organism: Homo sapiens
Source: Harmonizome dataset GeneSigDB Published Gene Signatures
Set type: PubMedID
Association: gene-PubMedID associations by PubMedID of publication reporting gene signature
Measurement: association by data aggregation

Genes (592):
SPRY4, AP3B1, GZMK, ZFP2, CNOT8, STK10, PGGT1B, GABRG2, EXOC3, MEF2C, PDLIM4, CD74, PCDHGA1, DROSHA, SKP2, ALDH7A1, PRDM6, PCDHGC4, MAPK9, SSBP2, ADAM19, HNRNPH1, TSSK1B, PCDHB10, HSD17B4,
F12, ARSB, LMNB1, CD14, CTC-338M12.4, IL13, SQSTM1, SIL1, MRPL36, MAT2B, NIPBL, PCDHA9, HSPA9, MSH3, MCTP1, LCP2, AGXT2, RGS14, BHMT2, KIF3A, IL4, CETN3, ISOC1, SLC12A7, SLC22A4,
SERF1A, HARS2, HAPLN1, SREK1IP1, ZRSR2P1, ATOX1, TRIM52, APC, CYFIP2, NUP155, PRR16, GDNF, LNPEP, NPY6RP, STC2, ANXA6, PCDHB11, HBEGF, AFF4, NR3C1, IRX1, HMHB1, VCAN, EPB41L4A, MACIR,
FER, EFNA5, PCDH12, PCDHB3, ARHGAP26, STARD4, GNL3LP1, PLK2, CKMT2, VDAC1, IL9, TNPO1, FEM1C, TPPP, LARP1, SPDL1, TENM2, GRK6, TRIM7, TCOF1, DAB2, TGFBI, RAB9BP1, PIK3R1, TMED9,
ACSL6, NDUFS4, PCDHB4, SLC26A2, WDR70, LHFPL2, GABRB2, HIGD2A, ZNF268, GDF9, HINT1, TNFAIP8, RASA1, PANK3, PCSK1, MARCHF6, SUB1, PAIP2, MEGF10, HMGXB3, DMXL1, PCDHGB6, CHD1, FOXI1, MOCS2,
OTULINL, SNCB, CAST, LPCAT1, ZDHHC11, PCDHB6, PCDHB9, PCDHGA3, MAML1, CAMK2A, GEMIN5, IK, MAP3K1, POLR3G, TAF7, ERBIN, ZFYVE16, RUFY1, SLC12A2, SPINK5, SEPTIN8, NDUFS6, MRPS27, SPOCK1, TNIP1,
IRF1, AMACR, GOLPH3, ADAMTS12, SRP19, CPLX2, FAM153A, ATP10B, ADCY2, PCDHB5, PCDHGA8, CLTB, BRD8, NREP, GFRA3, LMAN2, PCDH1, ERAP1, PCDHB18P, HTR1A, WNT8A, ESM1, YTHDC2, MYO10, SNCAIP,
ZBTB35, SEMA6A, N4BP3, FABP6, NKD2, THOC3, FBXL7, GRIA1, CTNNA1, C5orf22, SOX30, BNIP1, ADAMTS6, ANKHD1-EIF4EBP3, CCNJL, NRG2, FLT4, HSPB3, NOP16, PHAX, CCT5, C1QTNF3, GPX3, F2R, PTCD2,
MGAT4B, PCDHA5, ATG12, CARTPT, IPO11, MAN2A1, AHRR, PRLR, PELO, USP12, DDX41, ADAMTS2, HMGCR, SLC27A6, HK3, SV2C, FAXDC2, CXCL14, TRPC7, ZNF354B, TTC33, BRD9, NHP2, GABRA1, DUSP1,
DDX46, TLX3, PPIP5K2, HAVCR2, PCDHGC5, NPR3, DIMT1, DHFR, HNRNPAB, GRM6, MATR3, ANKRD55, PRR7, OXCT1, NPM1, PCDHGA10, TRIM23, SEC24A, RPS23, GUSBP3, DMGDH, RNF130, NSA2, GHR, IL5,
ANKHD1, KCNMB1, SNX2, TAF9, NME5, CLINT1, CEP72, CSNK1G3, SMAD5, CAMK4, SLC25A46, SLC1A3, DDX4, DHX29, GM2A, TIGD6, PCDHB12, LTC4S, RAI14, ZCCHC10, CDX1, KGD4, CDH6, FOXD1, CNOT6,
SLC45A2, PCDHAC2, C7, RBM22, HNRNPA0, FGF18, CD180, UIMC1, CCDC69, NKX2-5, HSPA4, RNF44, KIAA1191, JADE2, FBXW11, CAMLG, CDH12, SREK1, GABRP, SEMA5A, KCNIP1, PCDHGA11, F2RL1, SCGB3A1, HRH2,
CSF2, CSF1R, TBCA, KIAA0825, RXFP3, IL17B, PTGER4, AP3S1, GABRA6, FBXO38, SCAMP1, PMCHL1, SELENOP, TBC1D9B, NDUFA2, TRIM36, DCP2, TMED7, GNPDA1, BHMT, SRD5A1, PCDHA10, FGF1, CERT1, IL12B,
P4HA2, MRPL22, ITGA1, WDR55, MTRR, ANKRA2, DCTN4, PPWD1, OTP, PAM, TMCO6, BRIX1, CCL28, UBE2B, GRAMD2B, TRIO, SAP30L, PJA2, REEP2, IQGAP2, HARS1, NR2F1, GLRA1, MAST4, ERCC8,
NDST1, SPINK1, ADRB2, DOK3, NNT, PCDHB2, TENT4A, RAD17, CDC23, PDE4D, TRIM41, CDH18, PAIP1, RAB24, FAM114A2, DIAPH1, MGAT1, GTF2H2, PRRC1, SLC4A9, RPL26P30, FASTKD3, PART1, PARP8, SKIC3,
SLC36A1, FAM193B, PMCHL2, BTNL3, MRPS30, PDZD2, SLC6A3, TARS1, C9, MXD3, CDH10, ITGA2, FNIP1, CANX, SPARC, SMN1, LOX, FSTL4, FAT2, RIOK2, RAD50, FYB1, CPLANE1, TCF7, LIFR,
SLIT3, FBXO4, PCDHA3, HAND1, NAIP, MACROH2A1, GIN1, GCNT4, SCGB3A2, DPYSL3, ZNF366, TERT, SLC30A5, LARS1, HEXB, EGR1, PPIC, CDKL3, MED7, ADRA1B, JAKMIP2, UQCRQ, ADAMTS16, PCDHA2, KIF20A,
ARAP3, PITX1, C1QTNF2, CDH9, XRCC4, PRDM9, SLCO4C1, NDFIP1, HMMR, TCERG1, B4GALT7, ZNF354C, OCLN, SAR1B, PRKAA1, ITK, CSNK1A1, CDC25C, PCDHB14, KLHL3, PCDHB1, GALNT10, RMND5B, EDIL3, FAF2,
RAD1, MYOZ3, RPL37, BTNL8, REEP5, SLC34A1, MAP1B, PCDHB16, FAM153CP, DAP, ANKH, PDGFRB, ARB2A, ABLIM3, COX7C, ZNF354A, NEAT1, MTREX, SGCD, ETF1, PKD2L2, ZNF300, PDLIM7, TRAPPC13, SKP1,
GLRX, SMAD5-AS1, DOCK2, FGFR4, PFDN1, PCDHB7, ATP6V0E1, PTTG1, PCDHB13, SDHA, MCC, IL7R, CDO1, TRIP13, ISL1, OSMR, MSX2, CCNB1, PCDHB17P, SLC23A2, RACK1, G3BP1, PCDHGC3, PURA, CRHBP,
GZMA, SNX24, AGGF1, TSLP, FBN2, POLK, GFPT2, RPS14, ST8SIA4, CDK7, DELE1, DNAH5, MRNIP, PLPP1, MCCC2, TAS2R1, IL3, FST, ICE1, NSD1, SYNPO, PPP2CA, SRA1, PCDHA6, NUDT12,
RARS1, BTF3, SLC9A3, HMGCS1, LECT2, ZFR, PDE8B, ENC1, KDM3B, KCNN2, TMEM267, BASP1, FAM53C, RHOBTB3, HOMER1, BDP1, ELL2, KIF2A, PCDHB15, SLC6A7, UBE2D2, CTNND2, F2RL2, RETREG1, C6,
WWC1, HTR4, CCNH, DRD1, CDHR2, CARD6, CCNG1, MTMR12, PROP1, THBS4, IL6ST, PDE6A, PCDHGB8P, APBB3, THG1L, TXNDC15, YIPF5, PDCD6, NEUROG1, HDAC3, DND1, C5orf15, NLN, WDR41, SLC22A5,
RANBP17, POU4F3, TTC1, CENPH, FAM13B, IRX4, PCYOX1L, SH3TC2, ZBED8, CCNO, FGF10, COMMD10, ARL15, HAVCR1, RNF14, DBN1, FAM169A

Gene set: 15902281-TableS1e
Study: PMID:15902281
Link: http://genesigdb.org/genesigdb/signaturedetail.jsp?signatureId=15902281-TableS1e
